Organism: Homo sapiens
Source: Harmonizome dataset Sanger Dependency Map Cancer Cell Line Proteomics
Set type: cell line
Association: gene-cell line associations by differential expression of genes across cell lines
Measurement: protein expression by mass spectrometry

Higher abundance (96):
AAMP, ACSL1, ACSL4, ADAMTS12, AGFG1, AHDC1, AHSA1, AK6, AP1M1, APRT, ATP2A3, BRAP, CBFB, CCDC73, CCNA2, CCNB1, CDC73, CDK1, CEBPE, CLEC2B, DAXX, DDX24, DOCK9, DUSP12, EFR3A,
EXOSC2, EXOSC7, EXOSC8, FSAF1, GLUL, GMNN, GPHN, GPR179, GYG1, HEATR3, HESX1, HPDL, HSD17B11, HSP90AB1, HSPBP1, HSPG2, JUNB, KCNH1, KIF22, MAD2L1, MAPK14, MASTL, MCMBP, MED15, METTL9,
MND1, NAMPT, NEFM, NME7, NOB1, PDCD2L, PDCD5, PLGRKT, POLG, POP7, PPP1R11, PRDM10, PRMT3, PTPN2, PTPRS, RAB27A, RBM42, RBPJ, RECQL, RFC2, RNF149, RPS10, RUNX2, S100A8, S100A9,
SAMSN1, SERPINA1, SERPINB4, SLX9, SMTN, SRCAP, TIMP1, TJAP1, TLE3, TMEM98, TRAPPC2L, TRMT5, TSPYL1, TTC4, TYMP, UBE2S, UCK2, VRK1, WDR12, ZNF593, ZNF692

Lower abundance (98):
- ABHD10 (abhydrolase domain containing 10, depalmitoylase)
- ABHD11 (abhydrolase domain containing 11)
- ACADVL (acyl-CoA dehydrogenase very long chain)
- ACSF2 (acyl-CoA synthetase family member 2)
- ACTBL2 (actin beta like 2)
- ARHGAP15 (Rho GTPase activating protein 15)
- ARID2 (AT-rich interaction domain 2)
- ATP6V0D2 (ATPase H+ transporting V0 subunit d2)
- BCKDHA (branched chain keto acid dehydrogenase E1 subunit alpha)
- BSDC1 (BSD domain containing 1)
- CARS2 (cysteinyl-tRNA synthetase 2, mitochondrial)
- CASK (calcium/calmodulin dependent serine protein kinase)
- CAST (calpastatin)
- CCDC167 (coiled-coil domain containing 167)
- CD9 (CD9 molecule)
- CDC26 (cell division cycle 26)
- CDC42 (cell division cycle 42)
- CDCA3 (cell division cycle associated 3)
- CHMP1B (charged multivesicular body protein 1B)
- CLTC (clathrin heavy chain)
- CORO1B (coronin 1B)
- COX7C (cytochrome c oxidase subunit 7C)
- CTNNB1 (catenin beta 1)
- CXADR (CXADR cell adhesion molecule)
- CYB5R3 (cytochrome b5 reductase 3)
- DAP (death associated protein)
- DBT (dihydrolipoamide branched chain transacylase E2)
- DEDD2 (death effector domain containing 2)
- DERA (deoxyribose-phosphate aldolase)
- DHRS11 (dehydrogenase/reductase 11)
- DMAP1 (DNA methyltransferase 1 associated protein 1)
- DNAJC21 (DnaJ heat shock protein family (Hsp40) member C21)
- DYNLL1 (dynein light chain LC8-type 1)
- ERGIC2 (ERGIC and golgi 2)
- EVC2 (EvC ciliary complex subunit 2)
- FAHD1 (FAH domain containing oxaloacetate decarboxylase 1)
- FLI1 (Fli-1 proto-oncogene, ETS transcription factor)
- GLT8D1 (glycosyltransferase 8 domain containing 1)
- GNB1 (G protein subunit beta 1)
- GNG12 (G protein subunit gamma 12)
- GSN (gelsolin)
- HEBP2 (heme binding protein 2)
- HIBADH (3-hydroxyisobutyrate dehydrogenase)
- IGFBP3 (insulin like growth factor binding protein 3)
- KIF13B (kinesin family member 13B)
- KLHL40 (kelch like family member 40)
- KPNA4 (karyopherin subunit alpha 4)
- LGALS3BP (galectin 3 binding protein)
- MAFF (MAF bZIP transcription factor F)
- MARS2 (methionyl-tRNA synthetase 2, mitochondrial)
- MCU (mitochondrial calcium uniporter)
- MED4 (mediator complex subunit 4)
- MED6 (mediator complex subunit 6)
- METTL16 (methyltransferase 16, RNA N6-adenosine)
- MIER1 (MIER1 transcriptional regulator)
- MYH14 (myosin heavy chain 14)
- NDFIP1 (Nedd4 family interacting protein 1)
- NDUFAF4 (NADH:ubiquinone oxidoreductase complex assembly factor 4)
- NDUFB3 (NADH:ubiquinone oxidoreductase subunit B3)
- NDUFC2 (NADH:ubiquinone oxidoreductase subunit C2)
- NEDD4L (NEDD4 like E3 ubiquitin protein ligase)
- NFIC (nuclear factor I C)
- NOTCH2 (notch receptor 2)
- OPA3 (outer mitochondrial membrane lipid metabolism regulator OPA3)
- ORC2 (origin recognition complex subunit 2)
- PANX1 (pannexin 1)
- PHACTR4 (phosphatase and actin regulator 4)
- PLCB3 (phospholipase C beta 3)
- PLEKHA5 (pleckstrin homology domain containing A5)
- PLEKHA7 (pleckstrin homology domain containing A7)
- PNPLA6 (patatin like domain 6, lysophospholipase)
- PPP1R12A (protein phosphatase 1 regulatory subunit 12A)
- PRC1 (protein regulator of cytokinesis 1)
- PRDX5 (peroxiredoxin 5)
- PTGES2 (prostaglandin E synthase 2)
- PTRH1 (peptidyl-tRNA hydrolase 1 homolog)
- RAB11B (RAB11B, member RAS oncogene family)
- RAB39A (RAB39A, member RAS oncogene family)
- RAB5B (RAB5B, member RAS oncogene family)
- RAC1 (Rac family small GTPase 1)
- RRAS2 (RAS related 2)
- SAMM50 (SAMM50 sorting and assembly machinery component)
- SEC23B (SEC23 homolog B, COPII component)
- SMARCC2 (SWI/SNF related BAF chromatin remodeling complex subunit C2)
- SNX4 (sorting nexin 4)
- STRBP (spermatid perinuclear RNA binding protein)
- SUDS3 (SIN3A corepressor complex component SDS3)
- TEX2 (testis expressed 2)
- TGOLN2 (trans-golgi network protein 2)
- TMEM192 (transmembrane protein 192)
- TMEM238 (transmembrane protein 238)
- TOR1B (torsin family 1 member B)
- TWF1 (twinfilin actin binding protein 1)
- UFL1 (UFM1 specific ligase 1)
- VCAN (versican)
- VMA21 (vacuolar ATPase assembly factor VMA21)
- ZMYM2 (zinc finger MYM-type containing 2)
- ZNF346 (zinc finger protein 346)

Gene list: SCC-3
Link: https://cellmodelpassports.sanger.ac.uk/passports/SIDM00384
